GO term: intracellular signal transduction
Species: Danio rerio
Database: Gene Ontology annotations
Description: The process in which a signal is passed on to downstream components within the cell, which become activated themselves to further propagate the signal and finally trigger a change in the function or state of the cell.
Identifier: GO:0035556
Parent terms: is a signal transduction
Child terms with annotated genes: cell cycle checkpoint signaling (51); ER-nucleus signaling pathway (9); osmosensory signaling pathway (1); intracellular receptor signaling pathway (65); endoplasmic reticulum unfolded protein response (24); stress-activated protein kinase signaling cascade (1); TOR signaling (19); hippo signaling (13); signal transduction in response to DNA damage (34); phosphatidylinositol-mediated signaling (16); protein kinase C signaling (1); signal transduction by p53 class mediator (16); intrinsic apoptotic signaling pathway (36); intracellular signaling cassette (278)
Aspect: biological process
Further genes annotated only to more specific terms: 458
Evidence codes: IBA biological aspect of ancestor; IEA electronic annotation; IGI genetic interaction; ISS sequence or structural similarity

Genes annotated directly (5):
- impact (impact RWD domain protein): involved in, ISS
- map4k5 (mitogen-activated protein kinase kinase kinase kinase 5): involved in, IBA; IEA
- mapk14b (mitogen-activated protein kinase 14b): involved in, ISS; IBA
- smad2 (SMAD family member 2): involved in, IGI with ndr2 PMID:10767528
- wnt11f2 (wnt 11, family member 2): involved in, ISS

Genes annotated directly: involved in, IEA (175):
abl1, abr, adcy1b, adcy2a, adcy2b, adcy3a, adcy3b, adcy5, adcy6a, adcy6b, adcy7, adcy9a, adcy9b, arhgef1, arhgef11, arhgef3, arhgef38, arhgef3l, arhgef4, arhgef5, arhgef7a, arhgef7b, asb1, asb11, asb12a,
asb13a.2, asb13b, asb14a, asb14b, asb15a, asb15b, asb16, asb18, asb2a.1, asb5a, bcr, btk, dcdc2b, dclk1a, dclk2a, dclk2b, dclk3, depdc1, depdc4, depdc5, depdc7a, depdc7b, deptor, dnmbp, dvl1a,
dvl1b, dvl3a, dvl3b, ect2, fbxo46, gc2, gpr155a, gucy1a2, gucy1b2, gucy2ca, gucy2cb, gucy2d, gucy2f, gucy2g, itk, itsn1, itsn2a, kctd9a, map3k12, map3k13, map3k14b, map3k19, map3k2, map3k22, map3k3,
map3k4, map3k8, map4k1, map4k3a, map4k3b, mcf2a, mcf2b, mcf2l2, mcf2la, mcf2lb, myo9aa, myo9ab, myo9b, myo9bl, net1, npr1a, npr1b, npr2, pag1, pikfyve, plcb1, plcb1l, plcb2, plcb3, plcb4a,
plcb4b, plcd1b, plcd3a, plcd3b, plcd4a, plcd4b, plce1, plch1, plch2a, plch2b, plcl1, plcl2, pld1a, pld1b, pld2, ppm1f, prex1, prex2, rab40b, rapgef3, rapgef4a, rapgef5a, rapgef5b, rasa2, rasa3,
rasa4, rasal1a, rasgrf1, rgs11, rgs7a, rgs7b, rgs9a, rgs9b, rp1l1a, rp1l1b, rps6ka1, rps6ka2, rps6ka3a, rps6ka3b, rps6ka4, rps6ka5, rps6kal, sh3bp5lb, shc1, shc2, shc3, si:cabz01112025.1, si:ch211-132f19.7, si:ch211-168k14.2, si:ch211-260p9.3,
si:dkey-206f10.1, si:dkey-37g12.1, si:dkey-91m11.5, si:dkeyp-97e7.9, socs2, socs4, socs5b, socs6a, socs7, stk17a, syk, tec, tiam1a, tiam1b, tiam2a, tiam2b, tyk2, vav1, vav2, vav3a, vav3b, vdra, vdrb, wsb1, wsb2

Genes annotated directly: involved in, IBA (95):
- akt3b (AKT serine/threonine kinase 3b)
- brsk1b (BR serine/threonine kinase 1b)
- brsk2a (BR serine/threonine kinase 2a)
- chek1 (checkpoint kinase 1)
- clnk (cytokine-dependent hematopoietic cell linker)
- dapk2a (death associated protein kinase 2a)
- dgkaa (diacylglycerol kinase, alpha a)
- dgke (diacylglycerol kinase, epsilon)
- dgki (diacylglycerol kinase, iota)
- dgkza (diacylglycerol kinase, zeta a)
- dgkzb (diacylglycerol kinase, zeta b)
- gmip (GEM interacting protein)
- grb10b (growth factor receptor bound protein 10b)
- grb7 (growth factor receptor bound protein 7)
- irak1 (interleukin 1 receptor associated kinase 1)
- irak3 (interleukin 1 receptor associated kinase 3)
- kalrna (kalirin RhoGEF kinase a)
- kalrnb (kalirin RhoGEF kinase b)
- lrrc30b
- lrrc39 (leucine rich repeat containing 39)
- lrrc40 (leucine rich repeat containing 40)
- lrrc58a (leucine rich repeat containing 58a)
- lrrc58b (leucine rich repeat containing 58b)
- lrrc59 (leucine rich repeat containing 59)
- mapk12a (mitogen-activated protein kinase 12a)
- mapk13 (mitogen-activated protein kinase 13)
- mapk14a (mitogen-activated protein kinase 14a)
- mapk15 (mitogen-activated protein kinase 15)
- mark2a (MAP/microtubule affinity-regulating kinase 2a)
- mark2b (MAP/microtubule affinity-regulating kinase 2b)
- mark3a (MAP/microtubule affinity-regulating kinase 3a)
- mark3b (MAP/microtubule affinity-regulating kinase 3b)
- mark4a (MAP/microtubule affinity-regulating kinase 4a)
- mark4b (MAP/microtubule affinity-regulating kinase 4b)
- mast1a (microtubule associated serine/threonine kinase 1a)
- mast1b (microtubule associated serine/threonine kinase 1b)
- mast2 (microtubule associated serine/threonine kinase 2)
- mast3a (microtubule associated serine/threonine kinase 3a)
- mast3b (microtubule associated serine/threonine kinase 3b)
- mastl (microtubule associated serine/threonine kinase-like)
- nim1kb (NIM1 serine/threonine protein kinase)
- nlk2 (nemo-like kinase, type 2)
- nod1 (nucleotide-binding oligomerization domain containing 1)
- nrbp2a (nuclear receptor binding protein 2a)
- nrg1 (neuregulin 1)
- oxt (oxytocin)
- pak1 (p21 protein (Cdc42/Rac)-activated kinase 1)
- pak4 (p21 protein (Cdc42/Rac)-activated kinase 4)
- pak6b (p21 protein (Cdc42/Rac)-activated kinase 6b)
- pkn1a (protein kinase N1a)
- pkn2a (protein kinase N2a)
- pkn2b (protein kinase N2b)
- pkn3 (protein kinase N3)
- ppp1r1b (protein phosphatase 1, regulatory (inhibitor) subunit 1B)
- prkcaa (protein kinase C, alpha, a)
- prkcab (protein kinase C, alpha, b)
- prkcbb (protein kinase C, beta b)
- prkcdb (protein kinase C, delta b)
- prkcea (protein kinase C, epsilon a)
- prkcg (protein kinase C, gamma)
- prkchb (protein kinase C, eta, b)
- prkci (protein kinase C, iota)
- prkcq (protein kinase C, theta)
- prkd2 (protein kinase D2)
- prkd3 (protein kinase D3)
- raph1a (Ras association (RalGDS/AF-6) and pleckstrin homology domains 1a)
- raph1b (Ras association (RalGDS/AF-6) and pleckstrin homology domains 1b)
- sgk1 (serum/glucocorticoid regulated kinase 1)
- sgk2b (serum/glucocorticoid regulated kinase 2b)
- sh2b2 (SH2B adaptor protein 2)
- sh2b3 (SH2B adaptor protein 3)
- shoc2 (SHOC2 leucine rich repeat scaffold protein)
- si:ch211-161c3.6 (si:ch211-161c3.6)
- si:ch211-195b13.1 (si:ch211-195b13.1)
- si:ch211-220i18.4 (si:ch211-220i18.4)
- si:ch73-60h1.1 (si:ch73-60h1.1)
- si:dkey-172j4.3 (si:dkey-172j4.3)
- sik1 (salt-inducible kinase 1)
- sik2a (salt-inducible kinase 2a)
- sik2b (salt-inducible kinase 2b)
- sik3 (SIK family kinase 3)
- slka (STE20-like kinase a)
- slkb (STE20-like kinase b)
- srpk2 (SRSF protein kinase 2)
- srpk3 (SRSF protein kinase 3)
- stk24b (serine/threonine kinase 24b (STE20 homolog, yeast))
- stk25a (serine/threonine kinase 25a)
- stk25b (serine/threonine kinase 25b)
- stk38l (serine/threonine kinase 38 like)
- stk39 (serine threonine kinase 39)
- tlk1a (tousled-like kinase 1a)
- tlk1b (tousled-like kinase 1b)
- tlk2 (tousled-like kinase 2)
- wnk3 (WNK lysine deficient protein kinase 3)
- wnk4a (WNK lysine deficient protein kinase 4a)

Genes annotated directly: involved in, IEA; IBA (4):
jak1, jak3, sh3bp5a, si:dkey-70p6.1
